GO term: galactose transmembrane transport
Species: Canis lupus familiaris
Database: Gene Ontology annotations
Description: The process in which galactose is transported across a lipid bilayer, from one side of a membrane to the other. D-galactose is widely distributed in combined form in plants, animals and microorganisms as a constituent of oligo- and polysaccharides; it also occurs in galactolipids and as its glucoside in lactose and melibiose.
Identifier: GO:0015757
Parent terms: is a hexose transmembrane transport
Aspect: biological process
Evidence codes: IEA electronic annotation; ISS sequence or structural similarity

Genes annotated directly (2):
- SLC2A2 (solute carrier family 2 member 2): involved in, IEA
- SLC2A3 (solute carrier family 2 member 3): involved in, ISS
